Organism: Mus musculus
Source: Enrichr library MGI Mammalian Phenotype 2017
Set type: genes associated with a phenotype

Genes (9):
Tyr, Fgf10, Foxp3, Kiss1r, Ar, Pax2, Egr1, Lamc1, Dlg1

Gene list: MP:0003642 absent seminal vesicle
